Organism: Xenopus laevis
Source: Gene Ontology annotations
Aspect: molecular function
Evidence codes: IEA electronic annotation

Genes annotated directly (3):
- acsm3.L (acyl-CoA synthetase medium chain family member 3 L homeolog): enables, IEA
- acss1.L (acyl-CoA synthetase short chain family member 1 L homeolog): enables, IEA
- acss1.S (acyl-CoA synthetase short chain family member 1 S homeolog): enables, IEA

Further genes annotated to more specific terms (29):
- aacs.L (acetoacetyl-CoA synthetase L homeolog)
- aacs.S (acetoacetyl-CoA synthetase S homeolog)
- acsbg1.L (acyl-CoA synthetase bubblegum family member 1 L homeolog)
- acsbg2.L (acyl-CoA synthetase bubblegum family member 2 L homeolog)
- acsbg2.S (acyl-CoA synthetase bubblegum family member 2 S homeolog)
- acsf2.L (acyl-CoA synthetase family member 2 L homeolog)
- acsf2.S (acyl-CoA synthetase family member 2 S homeolog)
- acsf3.S (acyl-CoA synthetase family member 3 S homeolog)
- acsl1.L (acyl-CoA synthetase long chain family member 1 protein L homeolog)
- acsl1.S (acyl-CoA synthetase long chain family member 1 protein S homeolog)
- acsl3.L (acyl-CoA synthetase long chain family member 3 L homeolog)
- acsl3.S (acyl-CoA synthetase long chain family member 3 S homeolog)
- acsl4.L (acyl-CoA synthetase long-chain family member 4 L homeolog)
- acsl4.S (acyl-CoA synthetase long-chain family member 4 S homeolog)
- acsl5.L (acyl-CoA synthetase long chain family member 5 L homeolog)
- acsl6.L (acyl-CoA synthetase long chain family member 6 L homeolog)
- acss2.2.L (acyl-CoA synthetase short-chain family member 2, gene 2 L homeolog)
- acss2.L (acyl-CoA synthetase short chain family member 2, gene 1 L homeolog)
- acss3.L (acyl-CoA synthetase short chain family member 3 L homeolog)
- slc27a2.L (solute carrier family 27 (fatty acid transporter), member 2 L homeolog)
- slc27a2.S (solute carrier family 27 (fatty acid transporter), member 2 S homeolog)
- slc27a4.L (solute carrier family 27 member 4 L homeolog)
- slc27a4.S (solute carrier family 27 member 4 S homeolog)
- slc27a6.L (solute carrier family 27 member 6 L homeolog)
- sucla2.L (succinate-CoA ligase, ADP-forming, beta subunit L homeolog)
- sucla2.S (succinate-CoA ligase, ADP-forming, beta subunit S homeolog)
- suclg1.L (succinate-CoA ligase, alpha subunit L homeolog)
- suclg1.S (succinate-CoA ligase, alpha subunit S homeolog)
- suclg2.L (succinate-CoA ligase, GDP-forming, beta subunit L homeolog)

GO term: CoA-ligase activity
Catalysis of the reaction: substrate + ATP + CoASH = AMP + diphosphate + substrate-CoA.
Identifier: GO:0016405
Parent terms: is a acid-thiol ligase activity
Child terms with annotated genes: acetyl-CoA synthetase activity (5); succinate-CoA ligase activity (5); acetoacetate-CoA ligase activity (2); malonyl-CoA synthetase activity (1); fatty acid-CoA ligase activity (24)
